# trehalose catabolic process (GO:0005993)

Organism: Homo sapiens
Source: miEAA, GO Annotations indirect mature

microRNAs (1):
hsa-miR-335-5p
